Organism: Aspergillus nidulans FGSC A4
Source: Gene Ontology annotations
Aspect: molecular function
Evidence codes: IEA electronic annotation

Genes annotated directly: enables, IEA (4):
ANIA_04561 fadA ganB ANIA_03090

GO term: G-protein beta/gamma-subunit complex binding
Binding to a complex of G-protein beta/gamma subunits.
Identifier: GO:0031683
Parent terms: is a protein-containing complex binding
